SUMO activating enzyme complex
Gallus gallus, Gene Ontology annotations

A conserved heterodimeric complex with SUMO activating enzyme activity.

Identifier: GO:0031510
Synonyms: SAE; SUMO E1 activator enzyme complex
Parent terms: is a nuclear protein-containing complex; is a catalytic complex
Aspect: cellular component
Evidence codes: IBA biological aspect of ancestor; IEA electronic annotation

Genes annotated directly (1):
- UBA2 (ubiquitin like modifier activating enzyme 2): part of, IBA; IEA
